# nucleotide-sugar biosynthetic process

Organism: Danio rerio
Source: Gene Ontology annotations
Aspect: biological process
Evidence codes: IEA electronic annotation

The chemical reactions and pathways resulting in the formation of nucleotide-sugars, any nucleotide-carbohydrate in which the distal phosphoric residue of a nucleoside 5'-diphosphate is in glycosidic linkage with a monosaccharide or monosaccharide derivative.

Genes annotated directly (1):
- gfus.3 (GDP-L-fucose synthase, tandem duplicate 3): involved in, IEA

Further genes annotated to more specific terms (10):
- fcsk (fucose kinase)
- fpgt (fucose-1-phosphate guanylyltransferase)
- gmds (GDP-mannose 4,6-dehydratase)
- gmppaa (GDP-mannose pyrophosphorylase Aa)
- gmppab (GDP-mannose pyrophosphorylase Ab)
- gmppb (GDP-mannose pyrophosphorylase B)
- pmm1 (phosphomannomutase 1)
- uap1 (UDP-N-acetylglucosamine pyrophosphorylase 1)
- uap1l1 (UDP-N-acetylglucosamine pyrophosphorylase 1 like 1)
- uxs1 (UDP-glucuronate decarboxylase 1)

Identifier: GO:0009226
Synonyms: nucleotide-sugar anabolism; nucleotide-sugar biosynthesis; nucleotide-sugar formation; nucleotide-sugar synthesis
Parent terms: is a nucleotide-sugar metabolic process; is a carbohydrate derivative biosynthetic process; is a nucleoside phosphate biosynthetic process
Child terms with annotated genes: UDP-N-acetylglucosamine biosynthetic process (2); GDP-mannose biosynthetic process (4); UDP-D-xylose biosynthetic process (1); GDP-L-fucose biosynthetic process (4)
